Organism: Homo sapiens
Source: CellMarker 2.0
Tissue: Lung
Condition: Non-small Cell Lung Cancer

Marker genes (3):
- CLDN5 (claudin 5): experiment (PMID 34804043)
- PECAM1 (platelet and endothelial cell adhesion molecule 1): reported as CD31; experiment (PMID 32659050)
- RAMP2 (receptor activity modifying protein 2): experiment (PMID 34804043)

Cell type: Endothelial cell, Lung, Non-small Cell Lung Cancer
Cell Ontology: CL:0000115
Papers: Combined detection of aneuploid circulating tumor-derived endothelial cells and circulating tumor cells may improve diagnosis of early stage non-small-cell lung cancer. Clinical and translational medicine 2020 (PMID 32659050) | Single-Cell RNA Sequencing Reveals the Heterogeneity of Tumor-Associated Macrophage in Non-Small Cell Lung Cancer and Differences Between Sexes. Frontiers in immunology 2021 (PMID 34804043)
